# regulation of meiosis I

Organism: Canis lupus familiaris
Source: Gene Ontology annotations
Aspect: biological process
Evidence codes: IBA biological aspect of ancestor; IEA electronic annotation; ISS sequence or structural similarity

Any process that modulates the rate, frequency, or extent of meiosis I, a cell cycle process comprising the steps by which a cell progresses through the first phase of meiosis, in which cells divide and homologous chromosomes are paired and segregated from each other, producing two daughter cells.

Genes annotated directly (2):
- WEE2 (WEE2 oocyte meiosis inhibiting kinase): involved in, IBA; IEA; ISS
- PSMA8 (proteasome 20S subunit alpha 8): involved in, IEA

Identifier: GO:0060631
Parent terms: is a regulation of meiotic nuclear division
Regulates: regulates meiosis I
